GO term: inositol phosphate catabolic process
Species: Rattus norvegicus
Database: Gene Ontology annotations
Description: The chemical reactions and pathways resulting in the breakdown of an inositol phosphate, 1,2,3,4,5,6-cyclohexanehexol, with one or more phosphate groups attached.
Identifier: GO:0071545
Synonyms: inositol phosphate breakdown; inositol phosphate catabolism; inositol phosphate degradation
Parent terms: is a inositol phosphate metabolic process; is a polyol catabolic process; is a organophosphate catabolic process
Child terms with annotated genes: diphosphoinositol polyphosphate catabolic process (4)
Aspect: biological process
Evidence codes: IDA direct assay; IMP mutant phenotype

Genes annotated directly (3):
- Synj2 (synaptojanin 2): involved in, IDA PMID:9388224
- Ntsr1 (neurotensin receptor 1): involved in, IMP PMID:15707678
- Pten (phosphatase and tensin homolog): involved in, IDA PMID:18056380

Further genes annotated to more specific terms (4):
LOC134484128, Nudt11, Nudt3, Nudt4
